congenital nonspherocytic hemolytic anemia 3
Caenorhabditis elegans, Alliance of Genome Resources disease annotations

A congenital nonspherocytic hemolytic anemia that has material basis in homozygous or compound heterozygous mutation in the AK1 gene on chromosome 9q34.

Identifier: DOID:0051004
Synonyms: ADENYLATE KINASE DEFICIENCY; CNSHA3; Hemolytic Anemia due to Adenylate Kinase Deficiency
Parent terms: is a autosomal recessive disease; is a congenital nonspherocytic hemolytic anemia
Evidence codes: IEA electronic annotation

Associated genes (1):
- F38B2.4 (Adenylate kinase isoenzyme 1): implicated via orthology, IEA based on AK1 (Hsa)
